# Cellulitis

Organism: Homo sapiens
Source: Enrichr library Jensen DISEASES
Set type: genes associated with a disease
Resource: http://diseases.jensenlab.org/

Genes (11):
CEP70, TXNDC12, SUCLG2, GJC2, CRP, BLOC1S2, LIPH, P3H2, PALS1, AADACL3, CHCHD5
